GO term: cellular response to starvation
Species: Sus scrofa
Database: Gene Ontology annotations
Description: Any process that results in a change in state or activity of a cell (in terms of movement, secretion, enzyme production, gene expression, etc.) as a result of deprivation of nourishment.
Identifier: GO:0009267
Parent terms: is a cellular response to nutrient levels; is a cellular response to stress; is a response to starvation
Child terms with annotated genes: cellular response to nitrogen starvation (7); cellular response to amino acid starvation (43); cellular response to glucose starvation (36); cellular response to calcium ion starvation (3)
Aspect: biological process
Evidence codes: IBA biological aspect of ancestor; IEA electronic annotation; ISS sequence or structural similarity

Genes annotated directly (9):
- ALB (albumin): involved in, ISS
- ATG14 (autophagy related 14): involved in, IBA; IEA
- CARTPT (CART prepropeptide): involved in, IEA; IBA; ISS
- FOXO1 (forkhead box O1): involved in, ISS; IEA
- GAS2L1 (growth arrest specific 2 like 1): involved in, ISS
- INHBB (inhibin subunit beta B): involved in, IEA; ISS
- KRT20 (keratin 20): involved in, ISS
- LAMP2 (lysosomal associated membrane protein 2): involved in, IBA; IEA
- RRAGA (Ras related GTP binding A): involved in, IBA; IEA

Genes annotated directly: involved in, IBA (7):
- CLNS1A (chloride nucleotide-sensitive channel 1A)
- PAK2 (p21 (RAC1) activated kinase 2)
- PAK6 (p21 (RAC1) activated kinase 6)
- RPTOR (regulatory associated protein of MTOR complex 1)
- RRAGB (Ras related GTP binding B)
- RRAGC (Ras related GTP binding C)
- RRAGD (Ras related GTP binding D)

Genes annotated directly: involved in, IEA (27):
STK24, MTOR, LRRK2, RIPOR1, MAP1LC3C, TTC5, WDR45, PPARA, SREBF1, NUPR2, PRKAA1, TFEB, PCSK9, TBC1D7, FLCN, SFRP1, STK26, PDK4, ELAPOR1, GBA1, WIPI1, TSC1, WIPI2, TSC2, CLEC16A,
SREBF2, JMY

Further genes annotated to more specific terms (67):
- A0A4X1VC33
- ASNS (asparagine synthetase (glutamine-hydrolyzing))
- ATF2 (activating transcription factor 2)
- ATF3 (activating transcription factor 3)
- ATF4 (activating transcription factor 4)
- ATG5 (autophagy related 5)
- ATG7 (autophagy related 7)
- ATXN3 (ataxin 3)
- AXIN1 (axin 1)
- BECN1 (beclin 1)
- BECN2 (beclin 2)
- BHLHA15 (basic helix-loop-helix family member a15)
- CASTOR1 (cytosolic arginine sensor for mTORC1 subunit 1)
- CDKN1A (cyclin dependent kinase inhibitor 1A)
- CEP192 (centrosomal protein 192)
- DEPDC5 (DEP domain containing 5, GATOR1 subcomplex subunit)
- EIF2AK3 (eukaryotic translation initiation factor 2 alpha kinase 3)
- EIF2AK4 (eukaryotic translation initiation factor 2 alpha kinase 4)
- EIF2S1 (eukaryotic translation initiation factor 2 subunit alpha)
- FAS (Fas cell surface death receptor)
- FOXO3 (forkhead box O3)
- GABARAPL2 (GABA type A receptor associated protein like 2)
- GCN1 (GCN1 activator of EIF2AK4)
- GPR155 (G protein-coupled receptor 155)
- HNRNPA1 (heterogeneous nuclear ribonucleoprotein A1)
- HSPA5 (heat shock protein family A (Hsp70) member 5)
- IMPACT (impact RWD domain protein)
- ITFG2 (integrin alpha FG-GAP repeat containing 2)
- KAT5 (lysine acetyltransferase 5)
- KICS2 (KICSTOR subunit 2)
- KPTN (kaptin, actin binding protein)
- LARS1 (leucyl-tRNA synthetase 1)
- MAP3K5 (mitogen-activated protein kinase kinase kinase 5)
- MAPK3 (mitogen-activated protein kinase 3)
- MCU (mitochondrial calcium uniporter)
- MTMR3 (myotubularin related protein 3)
- MYBBP1A (MYB binding protein 1a)
- NFE2L2 (NFE2 like bZIP transcription factor 2)
- NPRL2 (NPR2 like, GATOR1 complex subunit)
- NPRL3 (NPR3 like, GATOR1 complex subunit)
- NUAK2 (NUAK family kinase 2)
- PIK3C3 (phosphatidylinositol 3-kinase catalytic subunit type 3)
- PIK3R4 (phosphoinositide-3-kinase regulatory subunit 4)
- PLIN2 (perilipin 2)
- PLIN3 (perilipin 3)
- PRKAA2 (protein kinase AMP-activated catalytic subunit alpha 2)
- PRKAG1 (protein kinase AMP-activated non-catalytic subunit gamma 1)
- PRKAG3 (protein kinase AMP-activated non-catalytic subunit gamma 3)
- PSENEN (presenilin enhancer, gamma-secretase subunit)
- RNF152 (ring finger protein 152)
- RNF167 (ring finger protein 167)
- RRP8 (ribosomal RNA processing 8)
- SAMTOR (S-adenosylmethionine sensor upstream of mTORC1)
- SAR1A (secretion associated Ras related GTPase 1A)
- SAR1B (secretion associated Ras related GTPase 1B)
- SESN1 (sestrin 1)
- SESN2 (sestrin 2)
- SESN3 (sestrin 3)
- SH3GLB1 (SH3 domain containing GRB2 like, endophilin B1)
- SMDT1 (single-pass membrane protein with aspartate rich tail 1)
- STK11 (serine/threonine kinase 11)
- SZT2 (SZT2 subunit of KICSTOR complex)
- TRIM32 (tripartite motif containing 32)
- TULP3 (TUB like protein 3)
- WDR24 (WD repeat domain 24)
- WDR59 (WD repeat domain 59)
- YWHAZ (tyrosine 3-monooxygenase/tryptophan 5-monooxygenase activation protein zeta)
